Organism: Drosophila melanogaster
Source: Alliance of Genome Resources disease annotations
Evidence codes: IEA electronic annotation

Associated genes (14):
- Alp9 (Alkaline phosphatase 9): implicated via orthology, IEA based on PHO8 (Sce)
- Raf (Raf oncogene): implicated via orthology, IEA based on BRAF (Hsa)
- Alp12 (Alkaline phosphatase 12): implicated via orthology, IEA based on PHO8 (Sce)
- Alp11 (Alkaline phosphatase 11): implicated via orthology, IEA based on PHO8 (Sce)
- CycD (Cyclin D): marker via orthology, IEA based on CCND2 (Hsa)
- Alp8 (Alkaline phosphatase 8): implicated via orthology, IEA based on PHO8 (Sce)
- Alp1 (Alkaline phosphatase 1): implicated via orthology, IEA based on PHO8 (Sce)
- Alp4 (Alkaline phosphatase 4): implicated via orthology, IEA based on PHO8 (Sce)
- Alp6 (Alkaline phosphatase 6): implicated via orthology, IEA based on PHO8 (Sce)
- Alp5 (Alkaline phosphatase 5): implicated via orthology, IEA based on PHO8 (Sce)
- Alp2 (Alkaline phosphatase 2): implicated via orthology, IEA based on PHO8 (Sce)
- Alp7 (Alkaline phosphatase 7): implicated via orthology, IEA based on PHO8 (Sce)
- phu (phurba tashi): implicated via orthology, IEA based on PHO8 (Sce)
- Alp10 (Alkaline phosphatase 10): implicated via orthology, IEA based on PHO8 (Sce)

Further genes annotated to more specific terms (19):
- PCNA (Proliferating cell nuclear antigen)
- lok (loki)
- arm (armadillo)
- Rbf2 (Retinoblastoma-family protein 2)
- btl (breathless)
- csul (capsuleen)
- wit (wishful thinking)
- XRCC1 (XRCC1)
- Hmbs (Hydroxymethylbilane synthase)
- Set (Set)
- InR (Insulin-like receptor)
- PCNA2 (Proliferating cell nuclear antigen 2)
- Ras85D (Ras oncogene at 85D)
- htl (heartless)
- Pvr (PDGF- and VEGF-receptor related)
- dtr (defective transmitter release)
- Np (Notopleural)
- Sb (Stubble)
- Med (Medea)

Disease: germinoma
A germ cell cancer that lacks histologic differentiation. It usually refers to a tumor in the brain.
Identifier: DOID:3304
Synonyms: germinomas
Parent terms: is a brain cancer; is a germ cell cancer
Child terms with annotated genes: seminoma (27); dysgerminoma (6)
